NNC 11-1607
Homo sapiens, Probes & Drugs

Targets (5):
- CHRM5 (cholinergic receptor muscarinic 5): agonist; biochemical pActivity 8.2
- CHRM3 (cholinergic receptor muscarinic 3): agonist; biochemical pActivity 8.1
- CHRM1 (cholinergic receptor muscarinic 1): agonist; biochemical pActivity 8.6
- CHRM2 (cholinergic receptor muscarinic 2): agonist; biochemical pActivity 8.2
- CHRM4 (cholinergic receptor muscarinic 4): agonist; biochemical pActivity 8.1
